Organism: Mus musculus
Source: Alliance of Genome Resources disease annotations
Evidence codes: IEA electronic annotation

Associated genes (1):
- Clcf1 (cardiotrophin-like cytokine factor 1): implicated via orthology, IEA based on CLCF1 (Hsa)

Disease: cold-induced sweating syndrome 2
A cold-induced sweating syndrome that has material basis in compound heterozygous mutation in the CLCF1 gene on chromosome 11q13.
Identifier: DOID:0080330
Synonyms: CISS2; Crisponi/cold-induced sweating syndrome 2
Parent terms: is a cold-induced sweating syndrome
